Regulator: PIAS1 (protein inhibitor of activated STAT 1)
Organism: Homo sapiens
Source: RegNetwork

Targets (63):
AR, AXIN1, CASP8, CDKN2B, CEBPA, CEBPE, CHUK, CREBBP, CSRP2, CYP17A1, DCLRE1A, DDX21, DNM1, DNMT3A, ELK3, ESR1, ESR2, FABP2, GATA4, GRM8, JUN, MAX, MBD1, MDM2, MSX1,
MUC1, MYC, NIN, NR2F2, NR3C2, NR5A1, PGR, PIAS1, PIAS2, PIAS4, PRMT1, PRPF40A, PTK2, PTPN1, RELA, SATB2, SERBP1, SI, SKIL, SMAD1, SMAD4, SMAD7, SNIP1, SP3, STAT1,
STAT2, STAT3, STAT4, STAT5A, STAT5B, STAT6, SUFU, SUMO1, TBP, TP53, TP73, UBE2I, ZNF76
